Organism: Homo sapiens
Source: ChEA3 tissue library, upper GI
Content: genes co-expressed with the factor in samples of this tissue

Co-expressed genes (300):
BMS1P7, RP11-1036E20.7, AP005242.1, CTD-2285G11.1, CYP4A26P, TTN, OR7E28P, RP11-403I13.9, MT1DP, RP11-84A14.6, PPP1R2P1, AQP2, RP11-369J21.13, AC114737.3, WHR1B, ACOT6, RP11-343C2.7, GPR79P, RP11-141C7.5, RP11-69H7.2, PGBD4P3, RP11-58C22.1, RP11-1221G12.2, OOSP1, TMSB4XP6,
SAA4, AC131097.4, DEFB109B, CLDN34, OR5BK1P, RBMY2BP, RP11-303G3.6, C5orf67, RP11-403I13.4, TRBV27, CH17-478G19.2, SIGLEC22P, RP11-23J9.6, AC007272.3, RBMY2CP, RBMY2DP, RP11-132M7.2, MYBPC1, AL450992.6, TRGV2, PDZK1P1, HHATL, RP11-193F5.4, RP11-885B4.2, ANTXRLP1,
RP11-96A1.4, TUBA3E, AC018804.6, DPPA2P4, AC096579.13, RP11-645C24.4, OR5BA1P, IFITM4P, CTD-2547E10.6, OR5BT1P, RP11-392E22.5, AC010642.2, AC003958.1, KRT41P, NBPF5P, XXBAC-BPG32J3.20, IGKJ2, MYH2, BP-2171C21.2, SAA2-SAA4, ENPP7P4, AL365273.1, RP11-15B24.3, RP11-690I21.3, RP3-511B24.5,
OR52V1P, ANKRD20A17P, RP11-231I13.2, OR6E1P, OR8T1P, RP11-157L3.6, GRIFIN, TSSK1B, RP11-702H23.2, RP11-274B21.13, GOLGA8M, DDIT4L, TRGV1, RP11-403P17.5, FRG2KP, IGKJ1, PCBP2P1, RNY4P13, KRTAP5-2, CYP4F25P, ANTXRL, RP11-73B2.6, REG3G, LDC1P, PFN1P10,
NUP210P3, PRSS51, NUS1P2, RAB40AL, TSSK2, MED28P7, RP11-236F9.2, SNX18P26, MRPS6P2, PARP4P3, AGAP13P, RP11-100G15.12, IMPA1P1, ADAM21, NBPF7P, RP11-404P21.9, SFTA3, MYH7, RP11-55J15.2, RP11-382B18.5, RP5-1173I20.1, AC004381.8, UBE2L4, OR1H1P, AC010547.9,
AP002884.2, RP11-262H14.11, RP11-119F19.4, RNF2P1, RP11-495P10.10, MYOT, IGHGP, RPL23AP1, AC027682.1, SLC25A24P1, XXBAC-BPG181B23.6, CAPN3, RPL29P23, AC007389.1, OR6F1, IGKJ4, SPTLC1P1, AC144568.4, UBE2L2, HCG22, CTD-2313N18.7, RP11-192N10.2, BMS1P3, CATSPERZ, RP11-23J9.7,
TPBGL, RP11-65N13.6, BMS1P21, TRGV4, DRC11L, HPD, FAM25BP, FAM90A12, FGL1, RP11-403F21.4, MT1CP, AF001550.9, RBMY2AP, RP3-465N24.5, GCSHP3, DUXAP8, PKD1L3, RP11-402G3.5, UMOD, RP1-172N19.1, SPDYE18, RP11-848G14.2, ORM1, RP13-228J13.10, TUBA3D,
AC055876.1, RP11-402G3.3, KRT37, KRT18P60, TRGV3, ANKRD18CP, TRIM17, RP11-119D9.4, AC073464.7, AC098826.5, UBE2Q2P11, CPO, CYP2G1P, ST3GAL1P1, RP11-12A20.11, KCNK4, C3orf85, IGHE, RP13-210D15.9, RP11-506K19.1, MAGEB17, RP11-211N8.3, CSPG4P13, UOX, CACNA1S,
TRGV5, CDRT15, AKR1C8, RP11-50E11.2, SPATA20P1, AC092835.2, CEACAM20, PRAC2, FAM91A3P, IGKV1D-33, CSPG4P5, RP11-613H2.1, RP11-81A22.5, VWFP1, SERTM2, RP11-474N8.9, RP11-440I14.4, ENPP7P3, RP11-508N22.9, RP11-343C2.9, YTHDF3, HSFY2, NRN1L, AC012501.3, SIGLEC6,
RP11-119J18.1, CTC-250P20.2, ZP3RP, HNRNPA1P7, KRT8P47, PSPC1P1, NLRP3P1, DPYS, CALML3, BLID, SLC6A21P, FAM238A, FAM187B2P, CTD-2575K13.6, RP11-723O4.3, ZNF705EP, RBBP4P2, HMGN2P27, SYT14P1, EIF4BP2, KRT18P7, RPSAP65, RPL23AP51, PPP1R2P2, RP11-346M5.1,
OR52H2P, RP13-210D15.4, NIPA2P1, XX-FW81066F1.2, CRP, LILRA3, IGKV3OR2-268, RNASE2, OR10AB1P, GKN3P, CTD-2007N20.1, RP11-454P7.3, TP53TG3D, CDRT15P1, RNF126P1, RP11-551L14.8, AC093724.2, HMGN2P35, MRPL35P3, IGKJ3, RP1-172H20.4, C3orf80, VENTXP6, HSD3BP5, RP11-475I24.9,
PRR13P1, HMGN2P20, RP11-618P13.1, AC092573.2, ZBTB32, GS1-259H13.13, LDHAL6B, HCG27, RP11-605P22.1, BPIFB9P, PYY2, RP11-106M3.2, RP11-433C9.3, FDPSP7, RP5-1065J22.4, PRSS44P, VPS11, PPP1R2, RP11-123K3.4, CLCA3P, RP11-322E11.6, CICP4, IFNWP19, UGT2B27P, RP11-741G21.1

Transcription factor: ZFP90 (ZFP90 zinc finger protein)
